Organism: Homo sapiens
Source: Probes & Drugs

Targets (4):
- BRDT (bromodomain testis associated): biochemical pActivity 7.36
- BRD4 (bromodomain containing 4): biochemical pActivity 7.77
- BRD2 (bromodomain containing 2): biochemical pActivity 7.52
- BRD3 (bromodomain containing 3): biochemical pActivity 7.66

Compound: DW71177
